Organism: Candida albicans SC5314
Source: Gene Ontology annotations
Aspect: cellular component
Evidence codes: IBA biological aspect of ancestor

Genes annotated directly (3):
- KOG1: part of, IBA
- TCO89 (Tco89p): part of, IBA
- CAALFM_CR06090WA (TOR complex subunit): part of, IBA

GO term: TORC1 complex
A protein complex that contains at least TOR (target of rapamycin) and Raptor (regulatory-associated protein of TOR), or orthologs of, in complex with other signaling components. Mediates the phosphorylation and activation of S6K. In Saccharomyces, the complex contains Kog1p, Lst8p, Tco89p, and either Tor1p or Tor2p.
Identifier: GO:0031931
Synonyms: nutrient sensitive complex; rapamycin and nutrient-sensitive TOR complex; TOR complex 1; TORC 1 complex; TORC1
Parent terms: is a TOR complex
